# developmental and epileptic encephalopathy 31A

Organism: Xenopus laevis
Source: Alliance of Genome Resources disease annotations
Evidence codes: IEA electronic annotation

A developmental and epileptic encephalopathy characterized by onset in the first months or years of life of refractory seizures and global developmental delay from early infancy that has material basis in heterozygous mutation in the DNM1 gene on chromosome 9q34.

Associated genes (2):
- dnm1.L (dynamin 1 L homeolog): implicated via orthology, IEA based on DNM1 (Hsa)
- dnm1.S (dynamin 1 S homeolog): implicated via orthology, IEA based on DNM1 (Hsa)

Identifier: DOID:0080437
Synonyms: DEE31; DEE31A; developmental and epileptic encephalopathy 31; developmental and epileptic encephalopathy 31A, autosomal dominant; early infantile epileptic encephalopathy 31; EIEE31
Parent terms: is a early infantile epileptic encephalopathy; is a autosomal dominant disease; is a developmental and epileptic encephalopathy
